utilization of carbon source: absent (citric acid)
Candida albicans SC5314, Candida Genome Database phenotype annotations

Parent terms: is a utilization of carbon source: absent

Genes whose perturbation gives this phenotype (1):
- ICL1 (isocitrate lyase 1): null, homozygous diploid, classical genetics PMID:17158734
